PKNOX1 (PBX/knotted 1 homeobox 1)
Homo sapiens, RegNetwork

Targets (10):
HOXB6, HOXB7, HOXD9, MEIS1, PBX1, PBX2, PF4, PTPN6, SYP, TLX1
